regulation of transcription-coupled nucleotide-excision repair
Aspergillus nidulans FGSC A4, Gene Ontology annotations

Any process that modulates the frequency, rate, or extent of the nucleotide-excision repair process that carries out preferential repair of DNA lesions on the actively transcribed strand of the DNA duplex. In addition, the transcription-coupled nucleotide-excision repair pathway is required for the recognition and repair of a small subset of lesions that are not recognized by the global genome nucleotide excision repair pathway.

Identifier: GO:0090262
Parent terms: is a regulation of nucleotide-excision repair
Regulates: regulates transcription-coupled nucleotide-excision repair
Aspect: biological process
Evidence codes: IEA electronic annotation

Genes annotated directly (1):
- spt4 (transcription elongation factor SPT4): involved in, IEA
